# PMC3581520 F1

Organism: Homo sapiens
Source: Enrichr library PFOCR Pathways 2023
Set type: genes read from a pathway figure of a published paper
Resource: https://pfocr.wikipathways.org/

Genes (9):
CHKA, CHKB, LPCAT1, LPCAT2, LPCAT3, LPCAT4, PC, PCX, PEMT

Study: PMC3581520
